# USF2 (upstream transcription factor 2, c-fos interacting) (part 3 of 7)

Organism: Homo sapiens
Source: GTRD 20.06
Method: at least one ChIP-seq meta-cluster of the factor in the promoter, -1000 to +100 bp from the transcription start site

Bound genes, continued:
MED31, ZNF567, SLC35A4, FANCB, ELK4, ABHD1, EFCAB6, SLC11A2, TUBA8, ACADS, ENSG00000230022, ENSG00000267581, HHEX, SLC38A8, AC148477.4, PPP1R12A, PSMG3-AS1, ENSG00000248278, GLO1, ENSG00000274322, ATP11A, ZCWPW1, KRTAP5-5, YAE1, PGK1,
INO80B-WBP1, HDAC6, STX10, ZNF695, ENSG00000276490, HSPD1, NOTCH3, FPGT-TNNI3K, THOC5, FAM220A, CAND2, TRAPPC13, ENSG00000130703, PAQR9-AS1, PIH1D2, PPP4R3A, NEFM, DLC1, PLEKHH2, SLC35B2, RMI1, CRLS1, ZNF20, FUS, ENSG00000279430,
EVA1A, POLR2C, POFUT3, ENSG00000237193, PADI2, CFAP97, LINC02623, MRPL38, CELF2, COL27A1, AC072062.1, TMEM259, TLL1, HLA-DMB, ZNF248, COMMD8, SH3YL1, AL031056.1, USP40, ENSG00000237361, RHBDF1, RPH3A, MAP4K5, CEP85L, ENSG00000283549,
AC132872.1, ENSG00000234690, ENSG00000269388, KIAA1549, KHDRBS1, AQR, RNU6-821P, TBC1D15, ITPA, ZNF263, PTPRM, PSMD2, NUDT4, OTUD7A, RAB27A, PRPS1, RPL7P29, ATPAF2, AL133520.1, LEMD3, AC104435.2, ENSG00000277460, ZNF295-AS1, PTPA, PANK3,
AL121906.1, PRR5L, LINC01506, LINC01864, IFITM5, PRDX6, MTHFD1, LINC00680, ENSG00000233806, ATP5MF, AC004854.2, AL158211.3, EHD3, CCDC146, USP38-DT, MIR2355, TACC2, TMEM17, MLLT10, CIBAR1-DT, NPHS1, ZNF396, CEP192, RPN1, APEX2,
THAP4, CEBPG, LOC105369306, LOC107984970, UBTD1, C10orf95-AS1, GALNT4, EIF2AK2, DUSP15, BIRC2, PTPRK, LZTS1, RAB11FIP2, ZFAS1, TK1, PRELID2, DNAJC18, MYL6B-AS1, PHF21B, LINC03011, MTBP, PET100, KLHL21, NEDD4L, SLC3A2,
LINC01703, LHX1, HAX1, AC068724.1, SNORD84, CCBE1, PCBP1-AS1, SBNO1-AS1, CC2D2B, SYT3, ARRDC3-AS1, WDR37, PPP1R3E, TMEM25, CIART, ENSG00000267852, ENSG00000261067, MIR623, WDR12, SMG1, AL162386.2, TMEM161B, SLC25A31, AASS, EPCIP-AS1,
CPLANE2, MIR4665, ADCK1, PRDX4, TMEM41A, INTS15, ENSG00000163156, AC009803.2, SF3B5, KTN1, ENSG00000272896, ENSG00000223620, PPDPF, LRRC46, ENSG00000261514, TNFSF13B, ADAD2, TDRD7, SPIRE2, HDAC11, BPGM, NDUFA8, UBE2C, GNB2, ZSWIM6,
ZNF461, CUL4B, CTSS, CDT1, MEMO1, TATDN3, LZTS2, ENSG00000262001, AP1S3, SLC44A3, THAP8, RNASEH2C, RARRES1, PCED1B, LINC01914, PPIL2, FSD1L, CYB5A, TRIM6, ENSG00000279410, CYP26A1, LRRC47, TUBA1A, ENTPD7, ZNF792,
MORC2, ENSG00000258048, SDAD1P1, C1orf105, DLL1, SNHG16, GABBR2, EAF1, ENSG00000270673, KBTBD6, PLEKHA1, BCKDK, AC064801.1, ENDOG, PIP5K1C, MIR4754, WFDC21P, SPECC1, CAPZA2, LOC124900275, AC099524.1, APTR, RUSF1, HMGB1, PKD2L2,
ENSG00000272523, ENSG00000263293, AKR1E2, BMAL1, SNORA21, AL138762.1, SLC31A1, ATP10D, TCERG1, SOX9-AS1, SCN4B, Z97205.1, ZKSCAN5, ENSG00000226242, TMEM256, PIK3C3, CDC42BPB, KILH, AC008878.3, AC004233.1, NKAIN1, TMEM143, HRK, SOX8, RN7SL635P,
ERO1B, HSPH1, RPS27A, UST, ENSG00000241990, FRS2, AC068643.1, KCNIP1-AS1, LMTK1, BIRC6, PORCN-DT, TPGS2, LINC00463, ABCG4, MGAT5B, AC007656.2, ACVR2B, GPKOW, TUSC2, TRA2B, MAGI2-AS3, SLAMF8, RGS19, ENSG00000255073, AMER1,
ENSG00000266149, ENSG00000280138, RDH10, TTC39B, CCSER1, P3H3, AC091979.1, GNAI3, NUTM2B-AS1, ENSG00000273046, TOE1, CHD9, PCMT1, RBMXL1, AXIN1, LMOD1, ENSG00000267334, ANTXR1, EFCAB13, LINC02352, HVCN1, ENSG00000272162, APOLD1, SMIM19, AC001226.1,
GON4L, TPRA1, SEC24B-AS1, SPATA13, AC016556.1, AC073957.2, MACROH2A1, RABL2B, IGSF10, MIR3155A, CLEC16A, MIS12, AC016405.2, INPP5K, NUDT6, NDUFB10, FAR2-AS1, ENSG00000215367, DIO2, ENSG00000279397, FLG-AS1, ENSG00000253120, Z93930.3, ZNF254, PTGER4,
AGBL5, ZSCAN23, JMY, FAM184B, ALDH18A1, ENSG00000273297, KIAA1586, HOXB2, ARMCX5-GPRASP2, BAG3, TASP1, HAGHL, TNFAIP8, TSSC4, PLA2G3, GFOD2, AC105914.2, CSRP1-AS1, ENSG00000280530, SPNS3, APOL6, CBR4, WASF1, PDGFB, SPATA2,
MARVELD2, CCDC18, SEC13, SESN3, VPS13B-DT, TRGVB, ENSG00000256514, ENSG00000231793, LDLR, STIMATE-MUSTN1, TET2, TMBIM6, KREMEN1, MIR3181, FBXO34, BIRC7, ACTL6B, TIGAR, F8, ARHGAP26, IL10RA, ZNF282, JTB-DT, ALDOC, CIAO2B,
ENSG00000230337, FXYD4, AL450344.3, ENSG00000280160, IFT74-AS1, MCFD2, NFKBIL1, TEPSIN, MIR4505, IFITM10, SCTR-AS1, NFE2L1, MYO3B-AS1, SNF8, ZNF585A, CLDN3, CIAO3, TMEM14A, MYCBP, FBXO31, PNPLA7, SMOC1, RNF24, ZNF148, AC125613.1,
ZNF559, GPT, MTFR1L, ENSG00000254367, PRKCI, SRC, ENSG00000267748, LOC100287014, COPS7A, SNORA26, CNPPD1, DIS3L-AS1, ENSG00000234816, BST2, AC013644.1, DNAJC13, RORA-AS1, ALK, ENSG00000249881, DYNC1LI2-DT, AC068898.1, GDPGP1, LRRC51, GAN, CARD8-AS1,
NPR2, AL136301.1, ENSG00000249149, TLCD4, G3BP1, CGB7, SNHG7, LINC00466, LILRA4, DDA1, NDUFC2-KCTD14, EIF4E2, ST8SIA1, AC026202.2, ICMT-DT, LOC124907890, ENSG00000214265, GTF3C3, LINC02901, PCDHGC3, SLC34A3, HAGH, ENSG00000278324, ZDHHC18, C1QL4,
VTRNA1-3, MIR6864, AC026691.1, IGHV3-43, GSDMB, LTBP4, ENSG00000115239, TMEM59, ENSG00000235079, PRICKLE2-AS3, OSGIN1, LAPTM4A, RER1, CXCR4, AL035701.1, SAXO6, ENSG00000267395, H2BC7, COQ10B, USP21, RXRG, STK4-DT, NPM3, PDCL, IPO5,
ACSM1, AL021408.1, BTK, LINC03100, RASSF7, TMEM131, TAF2, RBM19, ENSG00000228288, HMGB3P22, CNNM3, GAS2L1, RN7SL771P, TMEM14B-DT, AC009309.1, ZNF774, MN1, SERPINE2, PPP6R3, TPCN1, EIF3E, UBP1, GRK2, ENSG00000263934, MT-ND4,
CTSW, SSBP2, ENSG00000239969, EFTUD2, EDRF1, BFAR, LRRC10B, GAREM1, LINC01260, BTF3L4, DDX19A-DT, CD109-AS1, AC104794.2, LINC00494, ENSG00000145391, ENSG00000239899, SLC16A6, ZNF426, SEPTIN7, NPLOC4, ENSG00000279306, RNF11, VLDLR-AS1, RN7SL1, REEP4,
INPP5D, ERF, CDR2, ENSG00000256632, PEX3, DLX2-DT, LOC124900212, RTN4RL1-AS1, KLHL5, CSNK1A1, MIR4519, EXO1, MRPL40, CDC50A, MIR4710, DACH1, CXXC4-AS1, BPNT1, AC039056.1, USE1, CDC20B, BCL2L2-PABPN1, PGD, EBP, CPNE1,
FLNB, TBL1XR1, LINC02744, TFB2M, ENSG00000202360, VTRNA1-1, MPHOSPH8, F2RL3, CRIP1, PPP1R3D, CSNK1E, NDUFS7, HLA-E, PIAS2, KLF5, CFD, KTN1-AS1, RPL36, SLC25A45, PLPBP, HELZ2, SSR1, RBM39, MIR5190, RDM1,
SOHLH1, ENSG00000279715, SUCLG2, PRR22, ENSG00000262304, ENSG00000214772, APEH, EPC2, MSL3, ENSG00000236255, NUDT11, CXCL12, CISD2, BRD4, PEX16, MIR3667HG, ZBTB39, MAP7D3, CCDC124, MCF2L2, MIR548AL, APAF1, DAB2, DLGAP5, G3BP2,
LINC01686, CXXC5, ENSG00000259702, TPMT, AL117332.1, LRRC3-DT, OLFM1, SLC31A2, VTRNA1-2, DHCR24, MDH2, ZDHHC12, RABGAP1, AC083900.1, LINC01547, NDOR1, SYTL2, ZNF703, AK5, MOSPD2, CHMP4A, TXNDC9, SPPL2A, ANKMY1, H1-9P,
MAP3K11, ARHGAP19-SLIT1, ADAMTS6, PANK2, SNX11, POLA2, NECAP2, GEN1, ENSG00000255326, OSCAR, RORC, TRAIP, DHX37, SYS1-DBNDD2, B3GNT5, ENSG00000280916, MAP4K4, CIAO1, RPL13P5, NAPG, LINC00839, CDC6, ITGB7, CEP63, SIN3B,
ZNF23, COG3, TXLNB, UBXN8, CYLD, ABCE1, ATP8B2, FAR2, FXYD7, ERBB2, MINCR, NIT1, PRRT1, FAT1, ENSG00000253633, TANGO6, LINC01126, CDK8, AC012574.1, ENTPD6, ENSG00000282804, ENSG00000283590, RAB13, MINDY3, ENSG00000280220,
ENSG00000203761, CDK5RAP1, SPMIP4, MFNG, LRP4, CTU2, AP1S2, CCDC83, ENSG00000242337, TEAD3, FAM216A, ENSG00000225328, CILK1, AL137009.1, ENSG00000228040, RAB2A, ING2, CPE, SKP2, MIR191, AC008438.2, RGP1, SEMA4D, COA4, AL135905.1,
ENSG00000253865, GALK1, TXNDC16, DYNC1LI1, XPOT, PLIN4, HSBP1L1, HOXD13, ENSG00000267261, FRMD3-AS1, NUP50, WFDC3, ZNF284, PPP1R21, GEMIN4, DHRS1, NTHL1, C17orf107, TFPI2, NPAS1, SERPINC1, CASR, CLHC1, CC2D1A, NLGN1,
LSM5, S100A16, ENSG00000226445, CARD10, PAIP2B, VTA1, MYL2, CD320, MRNIP-DT, AL353747.2, CEBPA-DT, AC091062.1, TST, AP000821.1, ISCA2, PCNT, MACC1, LSG1, ENSG00000276100, CSF2RB, AC004869.2, ZNF74, PKP3, ENSG00000217643, RNF227,
STK4, SLC49A4, GALNTL5, BLNK, RNF141, MROH1, ANKS3, KCNK4, HDLBP, ENSG00000246877, AC091736.1, PIGB, ENSG00000261420, ENSG00000268173, PNPLA6, SLC22A23, FEM1B, TTC7B, ECE1, TRBV20-1, C11orf71, AL691403.2, PIP4P1, LINC01134, TTC38,
ZNF737, MAPK13, FAM156A, C16orf86, TRIM59-IFT80, PSPH, TRIM44, PSIP1, ZNF546, PANX1, RINL, LOXL1-AS1, PAXIP1, ENSG00000279609, RAB39B, ZMIZ1, VPS37D, LRRC36, AL078612.1, ENSG00000225880, ADO, TSNAX, MIR3120, RAB9A, WDR59,
POLR2B, A1BG, VAC14, HECTD2, PTGES2, SESN2, LRRC9, SGO1, NECTIN1-AS1, CLXN, NR1I2, DERL2, LINC00229, LYPD5, ENSG00000248161, EFCAB12, ENSG00000273047, ALMS1P1, ENSG00000228323, SERPINB1, HIF3A, PPFIA3, TPRG1L, SNRPA1-DT, VEZF1,
DDX55, SHISA5, AL139824.1, RPL7A, KLHDC1, MNT, ENSG00000231304, DNAJB14, CAPZA1, TMEM209, MAP3K2-DT, ZNF451, MICA, RNVU1-28, IVD, ENSG00000283141, RPS19, GATC, TESK2, AC004817.2, WDR38, FBXW11, SYNJ2BP, ZNF471, ENSG00000274798,
LOC100287808, CKB, AEN, XKR8, NAP1L4, R3HCC1, AC145285.3, FOXK2, SIK3, ENSG00000269054, LCN12, PRECSIT, PPP1CB, ERN1, KANK3, RAB3B, GORAB, SLC2A4RG, POGK, SLC2A8, ELMO1, RPEL1, VSIG2, DNAJC21, SLC35E2B,
FNDC4, LIPT1, PSAT1, HMG20B, AC104667.1, ENSG00000186152, MAPK3, ZNF768, ENSG00000259984, AXL, PCIF1, TEX10, PAM16, ELP6, MIR6781, LINC01484, FABP5P3, AC087222.1, CCNYL7, ENSG00000271414, COX6A1, ZCCHC14, PARVA, CENPL, USP31,
ENSG00000234279, MTO1, UGGT1, ATP13A1, IGLV1-47, CFAP43, RPL27AP5, AC090630.1, ANKAR, IGF2BP1, TMEM14B, RNA5SP243, VMP1, SAFB2, DZIP1, POLI, HCLS1, CAT, LOC392787, PHF14, PALM2, AC008622.2, SMG8, ACAT2, COMMD4,
KCNG1, CFB, TMEM254, C19orf48P, MCM3AP, TLR4, PRIMA1, KCTD4, ENSG00000240050, ENSG00000234476, FUBP3, CYCSP5, PRKD2, ANKRD13C-DT, ETFBKMT, KBTBD3, MYO18A, KIFC1, SMC5, AL731577.2, MAP3K10, MEX3C, LINC02980, ARAP1, IPO8,
LLGL1, SNORD104, ENKUR, DZIP1L, CSPG5, GDPD2, INTS10, SPATA17, TRIO, NFKB2, DBNDD2, AC108868.2, ENSG00000280331, ANTKMT, CAPZB, PPP5D1P, PPM1K, MDM2, SLX9, ELAVL1, SPINK9, ORC6, LONP1, NAMPT, AC069148.1,
ARMCX2, WDR36, CDK5RAP3, AC027682.6, GRIFIN, TGM2, ENSG00000237854, LRRC49, ENSG00000253047, CLN5, LINC00454, FRMPD1, AC004817.3, ENSG00000124593, RAB32, OGG1, ENSG00000256044, CFAP100, SH3RF1, BIK, TPR, CYP11A1, MOAP1, ENSG00000273596, GGCX,
AC104123.1, AL359636.1, AC005703.2, WDR77, TAPBPL, CD46P1, ENSG00000280367, BCAN-AS2, SGTA, RAB3GAP1, ZNF35, CPB2-AS1, SELENOF, AC005828.3, BTN2A3P, ATF7-NPFF, TBC1D25, BTBD3, SH2B1, ACTN3, CASP3, RN7SL774P, MIR4458HG, PKN3, SLC2A6,
ISYNA1, AC006116.5, CGRRF1, ANKRD50, ENSG00000268266, DHX34, NAIF1, ZNF818P, PRRC2A, ENSG00000255968, VRK2, TMEM147-AS1, ENSG00000277427, HSD17B14, ZNF277, ARHGEF39, ELOVL2, SDHA, INF2, CYB561D1, C1orf56, GSS, FAAH2, ZSWIM4, MIR762,
LOC101927839, ZBTB7B, ENSG00000279587, LOC101927993, STK17B, AEBP2, FAM222A-AS1, PIGBOS1, EXOSC7, ENSG00000280277, FAAP24, AC007950.2, RFXAP, AC124276.1, OPA1, SPOP, AC012306.2, ARID4B, ZNF485, SHISA7, TTC12-DT, LINC01215, AC022098.4, ENSG00000197670, HNRNPH3,
PJA2, KPNA2, ONECUT2, ENSG00000260342, GFI1, ANAPC11, PLXDC2, SVBP, ENSG00000270504, MRPL24, ENSG00000253320, SHBG, BTN3A2, AL353708.3, NELFB, STT3A, HTR3E-AS1, CLDN15, BRD9, NFYB, ELK1, TMC5-AS1, USP37, MCTP1, ENSG00000158747,
TIMM50, AC010487.3, ENSG00000270136, ATP5IF1, PHACTR2, ZBTB41, PIP4K2B, DNAH11, BCAS2, TBXAS1, WDR72, CNTFR, TRAM2-AS1, RHEB, SELENOT, RPH3AL, PACRG-AS3, SLC6A16, GPR85, TMEM150A, PAM, ZNF160, MTCH1, E2F6, NYAP1,
HNF4A, LTBP1, ENSG00000228044, VAV2, IKBKB, CRNKL1, NUCB1, ENSG00000183308, CTXN1, GANAB, AC092119.3, SEZ6L, NTAQ1, TMEM169, CABP1, DBH, RNU6-1105P, CD37, MRPL13, VWA5B2, POP1, ECI1, HBP1, ENSG00000253823, AC006460.1,
CDH15, MIR2113HG, GAPDH, TDH-AS1, BLOC1S5-TXNDC5, CEACAM1, LOC645967, RAB12, PPIA, CEPT1, MIR642A, RHOT2, CCL15, SRFBP1, PER3, ENSG00000258989, PITX1-AS1, QKI, ENSG00000234494, NR2C2, SPINT2, TACO1, DGAT1, BANP, TMEM51-AS2,
ENSG00000283430, PHOSPHO1, TNFRSF10A, CDK5, ENSG00000188850, FGF14-IT1, LOC124904048, MAOA, RSL1D1, PON3, TPRX1, ENSG00000205622, ZNF425, ENSG00000232096, PDZD7, ENSG00000279884, ZNF677, CDK7, AC090948.2, PLOD1, UBE2F, LFNG, ZNF318, CHD2, ENSG00000259467,
SCYL2P1, ENSG00000228274, AIRIM, SNORA24B, IGLV3-22, ENSG00000243016, ENSG00000255339, SNAPC4, RSPH1, VPS33B-DT, KIF27, UFSP2, ANKRD55-AS1, CCR1, NME3, OCEL1, RNF220, LOC124900339, PTGS2, HSPB1, PPP1R9B, PLXDC1, ENSG00000111850, RUNX2, ENDOU,
HDHD3, ACO1, TSC22D3, LINC01827, POLD1, HDDC3, ZFYVE26, CHPF, TDP2, MRPS7, VCPKMT, POC1B-GALNT4, TMEM171, NAA30, ZNF429, EMC8, DCPH1, TBC1D8, ENSG00000272801, SLC25A15, RASL11B, SPART-AS1, ENSG00000236333, PNRC1-DT, ENSG00000245281,
DCBLD2, EEF1B2, AP3S2, ATP6V1E1, CEACAM3, NKPD1, CUL5, ENSG00000206417, ATF1, SEH1L, COX6C, NAP1L1, CPVL, MED18, TNFRSF13B, MAPRE3-AS1, EMC1-AS1, GNL3L, SPSB3, RCAN1, ENSG00000234784, NT5DC3, RAB3D, EIF3J-DT, NEU4,
LOC102723701, MRRF, C17orf58, FLVCR2, H3P3, GPR55, ENSG00000258082, JTB, DDAH2, ARHGAP44, SLC7A14, ENSG00000231188, AC127496.5, NCOA4, ENSG00000276892, ENSG00000260213, SCYL2, CPEB1, LGALS1, ZNF32, TGM5, FAM111A-DT, NID2, AC114956.3, ENSG00000225422,
DENND4A, TARBP2, SPTSSA, TRAPPC14, ZMYND8, RPL21P25, RPIA, RN7SL525P, ZYG11B, NBEAL2, RPGRIP1L, KRTAP1-4, AC009086.2, RABGAP1L-DT, PLPP6, MIR4646, C3orf38, CTDSP1, DSN1, ZNF431, NSDHL, ACOT9, STK11, TPH2, ENSG00000224260,
ENSG00000255121, ERLIN2, CFAP68, ENSG00000225979, ENSG00000237863, ENSG00000227775, RPL10P15, UCKL1, ENSG00000267121, ZNRF3, PMPCA, ACAA2, WAPL-DT, NPPA, ENDOV, LRCH4, IL5RA, PPHLN1, KLHL42, ENSG00000267519, ENSG00000267561, CCDC85B, DDX11-AS1, SLC12A6, HNRNPMP2,
RIMS3, ITGA8, ARMH1, KRTCAP3, CNIH3, OR1K1, KAZALD1-DT, ARC, RAB3IL1, RBFOX2, RABAC1, TRIM22, CMTM7, MEIOB, DOC2A, WDR45, RAB8A, FAM174A, COQ3, HLX, TMEM131L, SLC8A3, SLC2A7, AC010504.1, TMEM39B,
BAG4, AC020558.1, FDFT1, TSLP, RAD9A, ENSG00000263096, CCDC91, RBBP4, COLEC11, GPN1, HSPA4, CARS1-AS1, ZNF775, ENSG00000198948, TMEM277P, SLC25A46, GPR83, PLCL1, BCL11A, ABCC1, CDK13, GET1, TRIM58, Z99572.1, C2orf42,
LINC00664, KDM1B, AL133232.1, GUSBP12, ENSG00000254483, GRHL1, ENSG00000255104, SHB, ITSN2, POLDIP2, CNN3, RGMB-AS1, C17orf67, TOR3A, WDR47, LINC02366, RPL23AP79, LOC124900449, PSMD5, WDR82, TIMM8B, ZMYM5, RAD51-AS1, SARNP, L3MBTL1,
PTGER2, PDCD10, MAP3K5, RAB22A, FAM240C, FAM86JP, GLI4, LINC01128, DNAJC2, GTF3C4, RNF38, NIBAN2, ENSG00000230310, ENSG00000172014, NANOS1, MIR1538, TCIRG1, ZNF222, GH1, FAIM2, DCUN1D2, RBM23, TRMT5, MED28, MPP3,
RPL15, UBALD2, RCN3, LMO2, EIF2D, SNRK, RECQL, SH3BP5L, DNAL1, CSMD3, NDUFA10, ILDR2, C2CD3, AC091965.1, ENSG00000226856, NEK4P2, COMMD9, EXTL2, HECW2, FDPS, ZNF205, ENSG00000263917, CDKL3, FKBP9P1, ST7-OT4,
ENSG00000224358, MAPKAPK3, GNG13, AC119396.1, ENSG00000267140, DOK5, GK5, MLLT6, GOLPH3L, SET, KATNBL1, MINDY1, ABLIM3, C17orf113, GTF2B, LINC02202, ENSG00000258570, TBPL2, DIO1, HSPE1-MOB4, MAPKAPK5, ENSG00000267082, H3C12, CHST7, RNF214,
FARS2, SOX2-OT, XRCC5, SLC38A2-AS1, NCAPD2, RBBP8NL, AMZ2P1, PRPF18, MYO6, LINC01585, CATSPER1, JAK3, RSPH14, RDH11, ENSG00000267432, DGKD, FAM53A, EIF2S1, DDX31, NPC1, GTF2H2C, SCGB1C2, ACP5, MRPL3, CSAG1,
LINC02226, MFAP3, ZNF730, ENSG00000242242, INTS7, SLC6A6, RPS23, MTDH, AL445190.1, RRAGC-DT, RNU6-1300P, RPS4XP16, PLAGL1, TTBK2, LETM1, CDRT15P3, AC006213.2, COA1, ALDH3A2, RFX1, HINT2, LINC01354, HBS1L, RALGAPA2, ENSG00000270435,
ZNF292, PTRH1, TIGD1, PAGE4, PSMF1, ENSG00000280129, UNC119B, LINC00426, HEY2-AS1, VGLL4, ENSG00000229922, TEX264, NOC3L, TAMALIN, RCOR3, SLC39A9, RDH14, GDF5, RBM45, UQCC2, ARHGAP24, SUPT4H1, ENSG00000203441, C1orf122, CCDC97,
RTBDN-AS1, C9orf163, PRXL2A, AL136361.1, B2M, CTU1, ANKRD34A, SH2D3C, SYT17, TASOR, UQCRH, AC011445.1, MIR4726, RRS1-DT, HOXD3, ENSG00000141979, PGAM5, DBIL5P, RPL23A, CSRP1, TENM3, SNORD101, ZNF493, MIR1293, CHD4,
YME1L1, KIF22, SSR4, AGXT, EXOC3, ENSG00000253981, HMCES, SEL1L3, STXBP1, MAB21L3, MAD2L1BP, INKA1, SLC33A1, ZFP69, MAT2B, GPC2, SLC52A2, ENSG00000180867, FLYWCH2, KCNB1, TRIOBP, CHMP6, ENSG00000227790, COCH, PLEKHG2,
OSBPL11, PRPF38B, RPL36A-HNRNPH2, MBNL1-AS1, RPS12, ZNF442, GTPBP1, ARHGAP22, EBAG9P1, CCDC144A, ZNF771, DEPDC1B, MAP3K9, RNF212, ENSG00000272192, LINC02404, ENSG00000149557, AC073314.1, ZFP28, DTD2, MALL, XYLT2, DUBR, BKGD, ENSG00000273677,
ENSG00000232202, ASPSCR1, AC021242.3, ENSG00000275688, ENSG00000283635, PRDM8, DACT3, NEUROD4, DIPK2A, FOSL1, AC136475.7, VLDLR, GAS6-DT, TATDN2, ATP5MF-PTCD1, ENSG00000226859, EPHB6, ENSG00000253582, ZBTB22, CKMT2-AS1, SNTB2, APOA2, ENSG00000267268, KIF23-AS1, ZC2HC1C,
ZNF317, MIR196A2, ZMIZ1-AS1, PDF, SMAP1, ENSG00000267047, SPDYA, TMA16, EDC3, NUPR1, AC097381.3, PURA, MYCL, TRIM50, AL356488.2, GPC5, SUB1, ARHGAP40, VPS37B, AIFM2, PDP1, PIR, LINC01285, MT-TW, ADH1B,
SLU7, ICAM4-AS1, TNFAIP3, PEA15, THUMPD1, ENSG00000282890, ENSG00000258790, POLR2G, LOC105372244, PSTPIP2, ZC3H7B, FRYL, GLA, C16orf95, B9D1, CORO6, ZNF630, KCNJ10, ENSG00000243193, TGS1, HRAS, ENSG00000250600, ENSG00000279584, PARP3, NIPSNAP3A,
IFT81, NPRL3, FAM229A, NRIP2, ENSG00000255144, HOXA-AS3, NSMF, GUCD1, HADHB, TMEM192, IGFBP3, SYTL3, RAPGEF1, PYCR3, DDX1, FHL2, ZNF578, ZBTB18, ANO10, OR7E94P, AP4B1, JOSD1, ENSG00000251516, CDIPT, ENSG00000258325,
GYG1, PRICKLE1, ENSG00000236773, CA13, BATF2, TMEM11, RPS3P3, KLK10, LINC00964, NUDT22, MIR99AHG, SLC25A27, MDS2, ZNF460-AS1, ENSG00000274836, UFD1-AS1, ZNF398, AQP5-AS1, LINC02227, CMAHP, INTU, AL133551.1, CALM1, RSPH3, PCMTD2,
LATS1, STIM1, ADAP2, STUM, ENSG00000277269, DSTN, ENSG00000187695, AC022154.1, IL6R, ZNF653, MLC1, ADGRG4, TAF1D, C9orf40, NPHP3-ACAD11, NDUFAF6, DCTN6-DT, ENSG00000251345, HDHD5-AS1, HOXA9, STAG2, LOC124904411, NAA40, TLCD4-RWDD3, PABPN1,
FAM193A, IL27, ENSG00000240429, KU-MEL-3, RNF20, SAE1, CAB39, TENT4A, ENSG00000167774, TMEM217, ENSG00000188185, OSBPL5, MTMR12, AC022007.1, BCL2L1, CNPY4, GPRC5A, AC034206.1, TSKU-AS1, SLC4A7, MIR3649, USP7, ZNF713, PAXIP1-DT, PRC1,
LOC100422317, RAB17, NGRN, RBM33, ATP13A4, ATAD3B, SMARCC1, DHRS7B, ARMC7, AC100763.1, LINC02609, AC020978.5, GMDS-DT, PPIL1, RASA2, RNU2-37P, DCUN1D3, NCEH1, ENSG00000276958, LY96, C20orf96, SCGB2B2, SLC25A16, AL162311.3, TADA2A,
IQCH-AS1, WDCP, MIR1205, NOC2LP1, SEC14L1, TSSK3, SNORD114-27, HES6, KDM8, ENSG00000225513, ZNHIT3, NKX3-1, ARL2-SNX15, TXNL1, ENSG00000234466, OGDHL, TLCD5, ENSG00000227508, MALSU1, TRBV9, ENSG00000266933, ZNF614, ENSG00000274717, MYO15A, HMGN1P33,
CRTC3-AS1, ZC3H10, IL1RAP, PLPP4, CACNA1G-AS1, CABLES2, KCNIP1-OT1, SFRP2, MIR132, NANP, COX14, UPB1, ZSWIM3, GTF2H5, ZSCAN22, FADD, TLL2, AC092130.1, DYDC2, AC092807.3, MIR4999, CBLN1, RB1CC1, TMEM231, ZNF304,
BAZ2A, MAGOHB, C1orf198, KCTD5, BRIX1, ENSG00000235790, XPR1, CHI3L2, SIGIRR, LINC03052, ZNF346, ENSG00000214646, HLA-DQA1, PLAA, AC118553.1, KHDC4, USP15, AFF4, IGFL2-AS1, ZNF385D-AS2, MIR6780B, ENSG00000227262, MXRA8, WDR89, CHGA,
PSG4, SYNPO2, MBD2, YIPF2, MED26, COL9A2, CDIP1, SLC33A2, S100A2, ENSG00000224407, AC026191.1, ADGRB2, UBASH3A, ENSG00000253111, LOC105373411, HERPUD2-AS1, RNU6-466P, LINC-PINT, AMACR, SIAE, LOC124902629, TRIM45, TMEM44, MIR4757, SLC6A15,
KLHDC9, FNDC3A, ZDHHC13, GLYATL1-AS1, GNAS, METTL1, MVB12A, AGBL2, AC087289.2, DNAJC6, BET1, ENSG00000258529, TSR3, COA7, GRIN3B, CLCN1, FOXRED2, SQLE-DT, RBM15-AS1, ENSG00000258446, CLDN4, KIAA2013, ENSG00000283253, NUP205, TRGV5P,
ARL13B, AC018635.2, CCDC42, MTHFS, ERICH6-AS1, ENSG00000235189, ENSG00000258230, RANBP1, IPO11, AC087289.5, E2F3, CKLF, AGAP3, LITAF, FAM167B, ENSG00000225401, ZNF562, NUDCD2, M6PR, MARCHF9, YIPF7, SLC15A3, RNU6-218P, PSD3, PIK3R1,
IFT70A, LINC00896, LINC01780, RNF168, MCOLN2, TSPAN1, TMEM140, SALL2, GPR176, ACER3, ENSG00000215154, GNPAT, AGL, UBE3B, HOMER1, AC020658.5, ACP6, PCARE, ENSG00000253290, HINFP, MPIG6B, FAM169BP, MZB1, RFPL2, PSAP,
ENSG00000182057, ENSG00000248015, FERMT1, MIPEPP3, ZNF789, ATP2C2, FGFBP2, SEZ6, DEAF1, ATP1B3, ZNF280B, SPACA9, AL356414.1, SCNN1D, ZMYND12, ODF2-AS1, LINC01347, ENSG00000235084, RBM42, UNC5A, BICC1, CIC, XRCC1, RBKS, EIF2AK3-DT,
RAB40C, LSM2, ENSG00000266302, GALNT14, TTC23, TSLIG3C, C16orf46, FRY, TNFSF4, NFYC, AP000769.2, LINC02762, TSTD1, ENSG00000281182, AC007993.2, ABHD3, PTPN21, ENSG00000186369, STUB1, WDFY1, APBB1, ENSG00000276805, ENSG00000273961, CNOT6, THOC6,
LNPK, CFAP58-DT, MPV17, GPN2, POLR3K, ENSG00000236972, PI4KA, LINC00294, AP000347.2, ZBTB24, LINC01010, NIPBL, HOXB-AS1, PAK1, AC124861.1, IMP4, KXD1, RNU6-1, TPRKBP2, SPIN2A, ARHGEF6, AC125494.2, NOL8, ENSG00000270316, GALNT7-DT,
CFAP54, FNBP1L, CACNA1A, LOC100129344, MATCAP1, SPG11, EHMT2, SAP30, ZNF56P, SEMA6D, DCAKD, MRPS35, AC008667.3, LYSMD3, TMEM267, API5, AC018761.2, AC022784.3, TMEM52, MINPP1, TSACC, DOCK6, GNAI1, YDJC, ABCA15P,
LGALS8, SYT5, OLMALINC, SPOPL, H2BC6, WRAP53, ENSG00000249540, PURG, PRKCG, PSMG4, PPP6R1, TMEM108, GNG5, NDE1, HHAT, FAM13C, MICOS13, ATP6V0B, EFNA4-EFNA3, ENO2, DDX47, TAF8, LRRC42, MIR3124, RPRML,
HERC4, NBEAL1, PGRMC1, RAN, FAM9B, AL357078.1, AC098587.1, ENSG00000279433, PDIK1L, LRRC57, ENSG00000276397, LINC01802, MIR4727, LINC00028, HSF2BP, GTF2E2, CUL3, TMEM230, C1orf226, POLR3E, AHCTF1, ENSG00000177822, IL34, OTUD3, TMEM39A,
SULT2A1, ASAP3, NPRL2, CCNYL1, DUSP26, EDEM1, SEC23A, ENSG00000267609, ENSG00000198106, TOMM7, CASP7, AL031848.2, CPNE5, KIAA1143, ENSG00000269095, FUOM, PPP1R15B, CCDC163, ENSG00000225742, DMRT2, ENSG00000255513, LAMB1, ZNF571, TCAP, USP25,
ORMDL3, RPL27P9, ENSG00000273049, CTNNAL1, DHX16, MED28-DT, RBM3, PEX2, TERC, CRPPA-AS1, SLC1A7, PGAP2, RASGRP2, ENSG00000267174, MKKS, NSUN2, EML5, ENO3, CLCN6, CHD3, ENSG00000196826, ITK, VPS29, MYO5B, DNMBP,
PLBD1-AS1, CLPB, LINC01404, ALKBH3, WNT1, TAPT1, PALM3, TMEM185B, ZCCHC7, H2AZ2, UQCC1, PLS1, SLC7A5P1, ENSG00000279095, LRPAP1, VAV1, NUDT10, EPS8L3, AC015912.3, SELENOOLP, TGFBR3, DPM1, ZNF549, RNA5SP137, HELB,
ZNF268, RELN, SKAP2, LACTB, AL691482.3, RING1, AP005329.3, ENSG00000231170, NCF2, PRR13, AC011445.2, ARFIP2, OSBPL10, KCTD2, AC135178.4, PSMA7, UBQLN2, AL591222.1, RAMP2-AS1, ACSL1, MTHFR, ENSG00000240695, ACACB, ENTPD1, HPCA,
RNU5F-1, ISLR2, AC067817.1, MAFB, ENSG00000255270, ZNF609, MIR3646, EPG5, GAS1, TBC1D32, EPC1-AS1, CCDC86-AS1, BTBD7, GRM2, PTK2B, TMEM175, CADM1, ENSG00000229539, MED7, ENSG00000225779, PROK2, ENSG00000120709, IL7, RSAD1, ZBED6,
DMTF1-AS1, SLC2A1-DT, DLG5, ENSG00000165121, BTG2-DT, AC012368.1, EFCAB7, NSA2, CRACR2B, PRKCE, TSTD3, USP4, ENSG00000270149, MRPS17, DYNC1LI2, BRK1, MPST, SELENOH, NQO2-AS1, RALGPS2, DNLZ, LRP8, CHTF18, GLRX, AL133243.3,
ZNF324B, DNAJB5-DT, EPHB1, IRAG2, RABL3, MIR103A2, GTPBP8, OXA1L, DENND2C, CHD1L, BCL3, RNU2-2, ENSG00000250400, BRDT, PHTF1, ENSG00000224311, WDR74, LEMD2, HNRNPUL1, IRS1, RASGRP1, SNAI3, TRHDE, MIR137HG, RNF125,
CST9, PIM2, MIR34B, RETREG3, GTPBP3, AC027644.3, ARMC2, CHRM3, ZNF875, RBM11, ANGEL2, KDM6B, SHCBP1L, HLA-G, PICSAR, ALX3, C2orf69, RPS4XP4, ZNF622, SCAND1, ENSG00000233038, ENSG00000231770, SLC25A6, MRPL52, ZBBX,
MCM9, DYM, DNAH14, BLTP3B-DT, CENPI, MTMR9LP, ENSG00000275294, CFAP210, ELAPOR2, COA6-AS1, ZNF462, PRANCR, RBBP8, ENSG00000250634, CCDC57, TOPBP1, MAP3K3, THBS4, ABHD17B, GLRX3, AC090617.2, ZNF37A, DNAJB2, TEX54, HNRNPH2,
DAGLA, IMPA1, PPP1R2, UHRF2, HNRNPC, SNRPF-DT, ENSG00000270982, ENSG00000258671, FAM86FP, HSPB9, GOLGA3, AC010319.3, ENSG00000276991, MIR23A, SCAPER, TRBV13, ENSG00000257954, ZNF169, CD44-DT, LOC124904154, ENSG00000255085, NEO1, RTL8C, MRPS12, POLR3H,
BBC3, NEURL1B, NCDN, ZHX2, AC010201.1, MATN1-AS1, DDX39BP2, ABI2, TAS1R1, SPATA6, MCM3AP-AS1, ENSG00000260281, MIR5188, TMEM62, CTBP1-DT, GATAD1, IGSF9, DDX54, EPB42, ENSG00000236269, SMYD4, MIPEP, AL513211.1, TENM2, PAPOLA,
ENSG00000272172, EIF2B1, CRACD, TAF1B, BCDIN3D, HSF1, FBXW4, ENSG00000227910, ENSG00000274922, ZFP36L2, LNCTAM34A, LOC124903372, MTMR10, PDZD2, HOOK3, CDYL, CYP2S1, DENND4B, MIA2, RNU6-939P, NOP9, PSMB7, APPL2, ADPRHL1, ENSG00000235009,
RIMKLA, ENSG00000259498, DPF3, TMEM214, MRPL44, IDI2-AS1, FAIM, MARCHF6, ETS2, MANEA-DT, SYNJ2BP-COX16, UTP3, SYPL2, PPWD1, ZNF321P, CDK4, SLC25A24, MIR6790, SLC7A5, PHF20L1, ABCD4, FAM221B, DOK4, OSBPL6, ENSG00000225914,
LINC00479, PDZRN3, CCDC107, AKT1S1, AP001363.2, MAP3K8, SKA2, AC000035.1, ADAM15, ATG16L1, ENSG00000277035, BEND3P2, CMTM6, ENSG00000261029, NDUFA9, KIAA0319L, PLVAP, NDRG1, LMBR1L, NOL9, ENSG00000204365, SAT1-DT, ENSG00000227398, ENSG00000235408, AC005180.2,
SERPINB9, LOC124903567, LOC102723971, TMEM82, VPS39, SH3TC2, SHQ1, ARPC5L, PRKRA, ENSG00000235945, ENSG00000267827, RALA, ENSG00000219993, CCDC144CP, USP48, MBP, ATP7B, AC009812.1, MIGA1, TRIM72, ENSG00000205360, S100Z, DNAAF3, TGFBR1, AL512598.1,
ENSG00000253072, NEIL3, ENSG00000277553, HIGD2B, FAAP20, ZNF229, IL6ST-DT, GMPPB, RMP24, PRKCH-AS1, MRPS23, COPZ1, CIMAP3, PRMT9, POC5, ENSG00000267778, PARD6G, SPI1, ENSG00000269026, ENSG00000225981, HGSNAT, PPOX, FUZ, ZSCAN5A-AS1, MAHAC
